GO term: corrinoid adenosyltransferase activity
Species: Danio rerio
Database: Gene Ontology annotations
Description: Catalysis of the reaction: 2 ATP + 2 corrinoid + reduced [electron-transfer flavoprotein] = 2 adenosylcorrinoid + 3 H+ + oxidized [electron-transfer flavoprotein] + 2 triphosphate. The corrinoid can be cob(II)yrinate a,c diamide, cob(II)inamide or cob(II)alamin.
Identifier: GO:0008817
Parent terms: is a transferase activity, transferring alkyl or aryl (other than methyl) groups
Aspect: molecular function
Evidence codes: IBA biological aspect of ancestor; IEA electronic annotation

Genes annotated directly (1):
- mmab (metabolism of cobalamin associated B): enables, IBA; IEA
